Transcription factor: NOTO (notochord homeobox)
Species: Homo sapiens
Database: ChEA3 tissue library, all tissues
Content: genes co-expressed with the factor in samples of this tissue

Co-expressed genes (300):
PSMA6P4, RP11-160N1.11, ARSH, RP11-15E1.6, HMGB1P25, SPATA31D4, OR2T3, SF3A3P2, SPAG11A, KRT8P8, ZNF702P, AC007875.2, AC109815.2, RP11-83M16.4, LSM3P2, RP11-433O3.1, OPRM1, CCDC144BP, PANX3, RP11-261B23.2, CCDC162P, RP11-747H12.7, CCDC144CP, FAM217A, VPS26AP1,
STPG2, LIPT2, SNX18P12, ENPP7P11, AGMO, BRS3, RP11-757C15.4, SECISBP2, RP11-2H8.4, EIF5A2, GOLGA2P5, RD3L, SPINK13, YBX1P6, SSX6P, FAM204A, METTL16, LRRC19, RP5-1115A15.2, MROH3P, TCF23, FLJ42102, RP3-461F17.1, CNIH3, CEP112,
RP11-1094M14.8, KRT8P24, SLC14A2, RP11-83M16.3, RPL23P4, RP5-1000K24.2, KRT8P2, AMD1P2, PIWIL1, CTD-2033D24.2, ACER2, PCF11, AP4S1, RP11-325O24.2, RP4-730K3.3, EFCAB3, CTD-2552B11.3, CTC-463N11.1, RP11-452K20.1, RP4-597J3.1, PDE6A, RP11-574M7.2, RPS7P6, RP11-301G23.1, PPP1R2P6,
RP11-324H7.1, TAF8, CTC-535M15.1, EXD1, MYO1H, TRBV12-5, NPHS1, GDF5-AS1, RP11-7F17.1, ZBTB8B, TULP2, RP11-286N22.8, EPHA10, HSD17B2, C2orf92, CCDC150, ZNF70, FAM228B, ZNF471, DIS3L2, GNRHR2, RPS27AP3, AC156455.2, CA5A, USHBP1,
RP11-347C12.12, RP3-469D22.1, AP006285.1, AP006285.2, CTBP2P4, RP11-648O15.1, CDKL2, SPDYE9, CFAP20DC, CRX, INSL6, RP11-74M13.4, FUT2BP, F2RL2, SMG1P4, PGBD4, CGB2, CH17-125A10.1, RP11-153M7.3, LRMDA, PDE11A, TBXA2R, GABPB2, PCDHB1, PAX9,
AC068044.1, POLR1HASP, MCF2L2, RP11-1348G14.1, SAR1A, CATIP, RP11-551L14.4, BCAS4, POMK, PNPLA3, CDH7, RP11-229P13.2, RP11-307A17.2, SPDYE11, PAICSP3, SPDYE8, IDO2, TMC1, ABCA9, LRRC37A5P, DOCK8-AS1, YWHAQP5, RP11-805L22.2, HCAR1, CATSPER2,
TKTL1, RP5-1047A19.6, RPSAP47, OPA3, RPP14, RP11-19G24.2, SLC22A25, TRMT10B, LYRM4, RBMXP2, DMC1, ATP1A4, PSG8, ZNF843, ZNF99, ARHGAP28, WNT9B, ZNF603P, ATP8A2P2, RNF223, POLN, FOXL2NB, RILPL1, DHFR2, CATSPERG,
OTUD6A, RP11-347C12.1, RHOH, MPV17L, HNRNPABP1, RP11-680E19.1, MICOS10P2, RP11-586D19.1, CFAP97D1, MTHFD2P1, KCTD19, EIF1P2, FAM221A, RP11-515E23.1, ZBTB25, SLC36A2, TSLIG3C, VLDLR, SLIRP-OT1, TMEM266, ZNF492, LHFPL5, OLA1P2, NCMAP, MRTFA,
C6orf141, BNIP3P28, RP11-644F5.15, CLN3, NOS1, RP11-153I24.5, C2orf81, WDR97, GRAMD4P3, METTL2B, DNM1P46, ZNF793, ZNF716, AC126365.1, AC016712.1, CNR2, PGAM1P5, IZUMO2, RP11-455G16.1, FOXP1, PKNOX1, FER1L5, MYL10, RP3-499B10.3, ZNF154,
CCNB3P1, KCNG4, DEPDC1B, AC000367.1, ZNF101, KCNMB1, ZNF674, KRT8P11, GPR82, C4orf36, HERC2P5, COX18, CH17-60O17.11, IGHVII-44-2D, PKD1L2, OLA1P3, PAAF1, SNX29P2, MPP4, IFT22, RP11-213G2.1, RDH13, CTC-281F24.3, NPFFR1, HELB,
KCNA7, CLEC4C, ASPA, SLFN12L, MORN3, PDZD7, USP32P2, CFAP69, ZNF8, RP11-58E21.1, ZBED3, IGHVII-30-43, PRDX2P4, CEACAM22P, ZNF829, CYB5R5, ZNF713, HERC2P8, PKD1L1, RP11-101B14.1, SAG, PPP5D1P, PLA2G4D, CBX1P3, PLA2G4C,
MTND4P30, CCDC30, STPG1, ZNF890P, IGHVII-20-3, ZNF506, DGKB, MANSC1, IL12RB1, CCDC27, ZNF726, FAM151B, INO80C, RP11-346I3.2, MTFMT, P2RX5-TAX1BP3, RPLP0P2, SETP17, ZNF320, CHST12, GTF2IRD2, AIRIM, MSANTD1, LYPD5, SERF1A
